Transcription factor: MTF2 (metal response element binding transcription factor 2)
Species: Homo sapiens
Database: ChEA3 tissue library, upper GI
Content: genes co-expressed with the factor in samples of this tissue

Co-expressed genes (300):
AC005189.6, RP11-341D18.6, U40455.1, RPS4XP4, HELLS, COXFA4, RP11-385J1.3, MTPAP, BEX3, TRA2A, RPL22L1, TCEAL9, DGCR6, TMEM186, RPL36A, RPS25, CCDC12, EEF1A1P30, DNAJB4, HMGN1, GABRB1, RPL38, RPL27, RPL7P19, RPL37A,
RPL27A, LZTS1, AP006285.1, AP006285.2, RPL7AP8, RP11-57G10.1, NASP, RPL24, RPL28, TMEM38B, ATG10, SPACA7, RBIS, SETP9, SERTAD1, ARHGEF38, NR2F1, FST, RPSAP70, RPL12P10, RPL15, RPL7, YTHDC1, C17orf58, HAUS7,
PTX3, RP11-386M24.4, PTN, SRSF3, ZFP82, MTRNR2L12, ELF5, CNTN4, CEMP1, SUPT20HL2, UNC5C, SRSF10, SLIRP, RCBTB2, DALRD3, RPS18, COPS8, RPL30, GPC3, TNN, SLC67A1-AS, POMP, ZNF284, NREP, CMC1,
TCF25, SFT2D3, SOX12, RPL36, EXOSC3, RPL3P4, TYW5, RP11-267M23.6, WSB1, ABRA, RPS19, IL18BP, HSPA7, RPS20, RPS15A, RP11-40H20.5, SPINK9, FAU, DEK, NOS3, RPS28, EIF1, CEP57, TSHZ2, RPL5P3,
SPMIP4, RARS2, RPS15AP11, MMS22L, CEP164, MED30, ZNF850, NAP1L1, SUPV3L1, COX20, RPL39, MARCKS, AC002366.3, TRMT112, TCERG1, QTMAN, SLF1, GLRB, CORT, RP11-481A20.10, RPS15, DLK1, RP11-102M11.1, CHCHD5, MDK,
NR2F2, ZNF782, CHMP1B2P, NSUN6, PRDX4, ZNF248, PHPT1, RPL31, ZNF610, TTI2, CNTD1, MEST, RPS5, RPL41, ACMSD, DNAJC1, ZNF681, RPLP2, PI4KAP2, MRS2, NPHP3, ZNF624, RPL18, CDH11, EGFEM1P,
ZFAND2A, HNRNPDL, RPS21, AD000091.3, RP11-449H3.3, SNRPE, DHFR2, RPL23, S1PR2, RPL21P3, RPL10A, ZBTB3, WWC2, NKAPD1, ZGRF1, POLD3, ENY2, DNLZ, RPL35, RPL37AP1, CWF19L2, ARL3, CISH, AC009967.3, SRSF7,
JSRP1, ANKRD13C, HSPE1, COMMD4, AC005776.1, RPL26L1, LRRC58, MRPL22, EXOSC8, EDNRA, FIBIN, UBE2B, GUSBP4, ZNF281, MRPS21, RNMT, THUMPD2, RPS16, RIMKLA, LDB2, ERG, RPL34, MYCBPAP, UBL5, RPS24,
ZNF711, AC009060.1, POLR2L, DNAJC15, RAD18, TCF24, DAB1, CRPPA, C1QTNF4, RPS27, PPIH, GGCX, PSIP1, ZCRB1, KLHL27, CTC-487M23.8, ZNF821, SMC2, C11orf98, ARRDC3, POLR2I, WAC, DERA, FBLN5, LRRC37A9P,
SAP18, MPHOSPH6, TCF21, TRA2B, RPF2, MALSU1, GCSAML, CNRIP1, RPS12, RAD51AP1, ELF2, MSH5, ZNF503, LARP7, PHIP, RBM28, TRPC3, SNRPD1, GNG5, RP11-567M21.3, MEX3A, RP11-478C6.6, BLMH, IGF2BP1, RPL23AP35,
RIF1, DYRK4, TMEM97, CTC-543D15.1, RPL9P8, AL354828.2, MCMDC2, RPS13, IGF2BP2, ATP5MJ, GASK1B, CAMLG, ATP8A2P1, RP11-169L17.3, ZFP36L1, PLK5, C19orf25, HSPE1P27, SGK3, EGFL8, NTMT1, OST4, PET100, MROH8, UBE2E3,
RNF212, BCL2L12, LUC7L3, CENPK, LMO4, ACTR6, CPM, ZC2HC1A, SDC2, COX5B, FBXL7, CLEC11A, BACC1, AIG1, RPS29, FSCN3, RP11-1016B18.1, CEP135, ADAMTS3, BAZ2B, EZH2, NDUFAF2, NSA2, MRPS5, POLE4
